postsynaptic membrane organization
Rattus norvegicus, Gene Ontology annotations

A process which results in the assembly, arrangement of constituent parts, or disassembly of a postsynaptic membrane, the specialized area of membrane facing the presynaptic membrane on the tip of the nerve ending and separated from it by a minute cleft (the synaptic cleft).

Identifier: GO:0001941
Synonyms: post-synaptic membrane organization; postsynaptic membrane organisation
Parent terms: is a membrane organization; part of postsynapse organization
Child terms with annotated genes: skeletal muscle acetylcholine-gated channel clustering (9); glycine receptor clustering (1); postsynaptic membrane assembly (9); gamma-aminobutyric acid receptor clustering (5); AMPA glutamate receptor clustering (8); NMDA glutamate receptor clustering (6); guanylate kinase-associated protein clustering (2); postsynaptic density protein 95 clustering (7)
Aspect: biological process
Evidence codes: IEA electronic annotation; ISO sequence orthology

Genes annotated directly (2):
- Gdnf (glial cell derived neurotrophic factor): acts upstream of or within, ISO
- Chrnb1 (cholinergic receptor nicotinic beta 1 subunit): involved in, IEA; ISO

Further genes annotated to more specific terms (32):
- Agrn (agrin)
- Apoe (apolipoprotein E)
- Cdh2 (cadherin 2)
- Chrdl1 (chordin-like 1)
- Cit (citron rho-interacting serine/threonine kinase)
- Colq (collagen like tail subunit of asymmetric acetylcholinesterase)
- Dlg4 (discs large MAGUK scaffold protein 4)
- Dnaja3 (DnaJ heat shock protein family (Hsp40) member A3)
- Dvl1 (dishevelled segment polarity protein 1)
- Ephb2 (Eph receptor B2)
- Etv5 (ETS variant transcription factor 5)
- Glrb (glycine receptor, beta)
- Gphn (gephyrin)
- Gria2 (glutamate ionotropic receptor AMPA type subunit 2)
- Htr1a (5-hydroxytryptamine receptor 1A)
- Lhfpl4 (LHFPL tetraspan subfamily member 4)
- Lrp4 (LDL receptor related protein 4)
- Lrrc4 (leucine rich repeat containing 4)
- Lrrtm4 (leucine rich repeat transmembrane neuronal 4)
- Magi2 (membrane associated guanylate kinase, WW and PDZ domain containing 2)
- Musk (muscle associated receptor tyrosine kinase)
- Nlgn1 (neuroligin 1)
- Nlgn2 (neuroligin 2)
- Nlgn3 (neuroligin 3)
- Nrxn1 (neurexin 1)
- Nrxn2 (neurexin 2)
- Pick1 (protein interacting with PRKCA 1)
- Rapsn (receptor-associated protein of the synapse)
- Reln (reelin)
- Rer1 (retention in endoplasmic reticulum sorting receptor 1)
- Shank3 (SH3 and multiple ankyrin repeat domains 3)
- Shisa7 (shisa family member 7)
